Organism: Canis lupus familiaris
Source: Gene Ontology annotations
Aspect: biological process
Evidence codes: IEA electronic annotation

Genes annotated directly (2):
- SLC35B2 (solute carrier family 35 member B2): involved in, IEA
- SLC35B3 (solute carrier family 35 member B3): involved in, IEA

GO term: 3'-phospho-5'-adenylyl sulfate transmembrane transport
The process in which 3'-phospho-5'-adenylyl sulfate is transported across a membrane.
Identifier: GO:1902559
Synonyms: 3'-phosphoadenosine 5'-phosphosulfate transmembrane transport
Parent terms: is a 3'-phosphoadenosine 5'-phosphosulfate transport; is a purine-containing compound transmembrane transport; is a nucleotide transmembrane transport
